Organism: Xenopus tropicalis
Source: Alliance of Genome Resources disease annotations
Further genes annotated only to more specific terms: 1200
Evidence codes: IEA electronic annotation

Associated genes (43):
- pard3b (par-3 family cell polarity regulator beta): implicated via orthology, IEA based on baz (Dme)
- pard3 (par-3 family cell polarity regulator): implicated via orthology, IEA based on baz (Dme)
- plxnb1 (plexin B1): implicated via orthology, IEA based on PlexB (Dme)
- dab2ip (DAB2 interacting protein): implicated via orthology, IEA based on raskol (Dme)
- naa15 (N(alpha)-acetyltransferase 15, NatA auxiliary subunit): implicated via orthology, IEA based on Naa15-16 (Dme)
- plxnb2 (plexin B2): implicated via orthology, IEA based on PlexB (Dme)
- nckap1l (NCK-associated protein 1-like): implicated via orthology, IEA based on Hem (Dme)
- ep400 (E1A binding protein p400): implicated via orthology, IEA based on dom (Dme)
- tacr1 (tachykinin receptor 1): implicated via orthology, IEA based on TACR1 (Hsa)
- tcf12 (transcription factor 12 (HTF4, helix-loop-helix transcription factors 4)): implicated via orthology, IEA based on da (Dme)
- ndufs7 (NADH:ubiquinone oxidoreductase core subunit S7): implicated via orthology, IEA based on NDUFS7 (Hsa)
- sin3a (SIN3 transcription regulator family member A): implicated via orthology, IEA based on Sin3A (Dme)
- LOC100145162 (E1A-binding protein p400): implicated via orthology, IEA based on dom (Dme)
- grin2a (glutamate receptor, ionotropic, N-methyl D-aspartate 2A): implicated via orthology, IEA based on Nmdar2 (Dme)
- dlg4 (discs, large homolog 4): implicated via orthology, IEA based on dlg1 (Dme)
- nckap1 (NCK-associated protein 1): implicated via orthology, IEA based on Hem (Dme)
- dlg3 (discs, large homolog 3): implicated via orthology, IEA based on dlg1 (Dme)
- rnf2 (ring finger protein 2): implicated via orthology, IEA based on spat-3 (Cel)
- ash1l (ash1 (absent, small, or homeotic)-like): implicated via orthology, IEA based on ash1 (Dme)
- ncor1 (nuclear receptor corepressor 1): implicated via orthology, IEA based on Smr (Dme)
- naa16 (N(alpha)-acetyltransferase 16, NatA auxiliary subunit): implicated via orthology, IEA based on Naa15-16 (Dme)
- gabrb3 (gamma-aminobutyric acid (GABA) A receptor, beta 3): implicated via orthology, IEA based on Lcch3 (Dme)
- gigyf2 (GRB10 interacting GYF protein 2): implicated via orthology, IEA based on Gyf (Dme)
- syngap1 (synaptic Ras GTPase activating protein 1): implicated via orthology, IEA based on raskol (Dme)
- exosc4 (exosome component 4): implicated via orthology, IEA based on SKI6 (Sce)
- gigyf1 (GRB10 interacting GYF protein 1): implicated via orthology, IEA based on Gyf (Dme)
- tcf4 (transcription factor 4): implicated via orthology, IEA based on da (Dme)
- plxnb3 (plexin B3): implicated via orthology, IEA based on PlexB (Dme)
- plxnd1 (plexin D1): implicated via orthology, IEA based on PlexB (Dme)
- gabrb1 (gamma-aminobutyric acid (GABA) A receptor, beta 1): implicated via orthology, IEA based on Lcch3 (Dme)
- dlg1 (discs, large homolog 1): implicated via orthology, IEA based on dlg1 (Dme)
- sin3b (SIN3 transcription regulator family member B): implicated via orthology, IEA based on Sin3A (Dme)
- grin2c (glutamate receptor, ionotropic, N-methyl D-aspartate 2C): implicated via orthology, IEA based on Nmdar2 (Dme)
- rasal3 (RAS protein activator like 3): implicated via orthology, IEA based on raskol (Dme)
- grin2b (glutamate receptor, ionotropic, N-methyl D-aspartate 2B): implicated via orthology, IEA based on Nmdar2 (Dme)
- runx3 (RUNX family transcription factor 3): implicated via orthology, IEA based on RUNX3 (Hsa)
- tcf3 (transcription factor 3): implicated via orthology, IEA based on da (Dme)
- LOC100496398 (gamma-aminobutyric acid type A receptor subunit theta): implicated via orthology, IEA based on Lcch3 (Dme)
- ring1 (ring finger protein 1): implicated via orthology, IEA based on spat-3 (Cel)
- grin2d (glutamate receptor, ionotropic, N-methyl D-aspartate 2D): implicated via orthology, IEA based on Nmdar2 (Dme)
- dlg2 (discs large homolog 2): implicated via orthology, IEA based on dlg1 (Dme)
- capza2 (capping actin protein of muscle Z-line subunit alpha 2): implicated via orthology, IEA based on CAPZA2 (Hsa)
- rasal2 (RAS protein activator like 2): implicated via orthology, IEA based on raskol (Dme)

Disease: developmental disorder of mental health
A disease of mental health that occur during a child's developmental period between birth and age 18 resulting in retarding of the child's psychological or physical development.
Identifier: DOID:0060037
Parent terms: is a disease of mental health
Child terms with annotated genes: specific developmental disorder (1074); pervasive developmental disorder (279)
